Cell type: Acinar cell, Pancreas
Species: Homo sapiens
Database: CellMarker 2.0
Cell Ontology: CL:0000622
Papers: Bmi1 lineage tracing identifies a self-renewing pancreatic acinar cell subpopulation capable of maintaining pancreatic organ homeostasis. Proceedings of the National Academy of Sciences of the United States of America 2009 (PMID 19372370) | Single-Cell Analysis of Human Pancreas Reveals Transcriptional Signatures of Aging and Somatic Mutation Patterns. Cell 2017 (PMID 28965763) | CHETAH: a selective, hierarchical cell type identification method for single-cell RNA sequencing. Nucleic acids research 2019 (PMID 31226206) | Single-cell resolution analysis of the human pancreatic ductal progenitor cell niche. Proceedings of the National Academy of Sciences of the United States of America 2020 (PMID 32354994) | Flexible experimental designs for valid single-cell RNA-sequencing experiments allowing batch effects correction. Nature communications 2020 (PMID 32612268) | Single-Nucleus and In Situ RNA-Sequencing Reveal Cell Topographies in the Human Pancreas. Gastroenterology 2020 (PMID 33212097) | TCF7 is not essential for glucose homeostasis in mice. Molecular metabolism 2021 (PMID 33741532) | Efficient and precise single-cell reference atlas mapping with Symphony. Nature communications 2021 (PMID 34620862)
Tissue: Pancreas
Condition: normal

Marker genes (6):
- CPA1 (carboxypeptidase A1): experiment (PMID 33741532)
- REG3A (regenerating family member 3 alpha): experiment (PMID 33212097)
- AMY2B (amylase alpha 2B): experiment (PMID 32354994)
- PRSS1 (serine protease 1): experiment (PMID 32612268, 33212097, 34620862); single-cell sequencing (PMID 28965763)
- BMI1 (BMI1 proto-oncogene, polycomb ring finger): experiment (PMID 19372370)
- CTRC (chymotrypsin C): experiment (PMID 31226206)
